Structure: retinal ganglion cell layer (part 2 of 2)
Species: Danio rerio
Database: Alliance of Genome Resources curated wild-type expression
Description: Layer of the retina that contains the ganglion cell bodies.
Identifier: ZFA:0000024
Synonyms: ganglion cell layer
Parent terms: is a anatomical entity; is a portion of tissue; part of retinal neural layer
Child terms with annotated genes: retinal ganglion cell (84)
Aspect: zebrafish anatomy

Genes expressed here, continued:
- ndfip1: (Pharyngula:High-pec, RNA in situ); (Hatching:Long-pec, RNA in situ)
- ndrg4 (NDRG family member 4): (Pharyngula:Prim-15, RNA in situ); (Pharyngula:High-pec, RNA in situ); 2 more
- nectin1a: (Larval:Day 5, RNA in situ) PMID:19097185; (Larval:Days 14-20, RNA in situ) PMID:19097185
- nectin1b (nectin cell adhesion molecule 1b): (Larval:Day 5, RNA in situ) PMID:19097185; (Hatching:Long-pec, RNA in situ) PMID:19097185; 1 more
- nell2a (neural EGFL like 2a): (Larval:Protruding-mouth, RNA in situ) PMID:35691514; (Larval:Day 5, RNA in situ) PMID:35691514; 1 more
- nell2b: (Larval:Day 5, RNA in situ) PMID:35691514; (Larval:Day 4, RNA in situ) PMID:35691514; 1 more
- nell3 (NELL (neural EGFL like) family member 3): (Larval:Day 4, RNA in situ) PMID:35691514
- neo1a (neogenin 1a): (Hatching:Long-pec, RNA in situ) PMID:22214306
- ngfrb: (Adult, RNA in situ) PMID:35330834
- nhsl1a: (Hatching:Long-pec, RNA in situ); (Pharyngula:High-pec, RNA in situ)
- nlgn1: (Hatching:Long-pec, RNA in situ) PMID:20063411
- nlk1 (nemo-like kinase, type 1): (Hatching:Long-pec, RNA in situ) PMID:15151990
- nmnat2: (Hatching:Long-pec, RNA in situ); (Pharyngula:High-pec, RNA in situ)
- npr1a: (Larval:Protruding-mouth, RNA in situ) PMID:30018004
- nr1d1: (Larval:Day 5, RNA in situ); (Larval:Protruding-mouth, RNA in situ)
- nr1d2a: (Larval:Protruding-mouth, RNA in situ); (Larval:Day 5, RNA in situ)
- nr1d2b: (Larval:Protruding-mouth, RNA in situ)
- nr1d4a: (Larval:Day 5, RNA in situ)
- nr1h3: (Adult, RNA in situ); (Larval:Day 4, RNA in situ); 1 more
- nr2f1b: (Larval:Protruding-mouth, RNA in situ)
- nr3c1: (Larval:Days 7-13, RNA in situ) PMID:24068988
- nrip1b: (Larval:Day 5, RNA in situ)
- nrp1a: (Pharyngula:Prim-25, RNA in situ) PMID:14724229; (Hatching:Long-pec, RNA in situ) PMID:14724229
- nrp1b: (Pharyngula:Prim-25, RNA in situ) PMID:14724229; (Hatching:Long-pec, RNA in situ) PMID:14724229
- nrp2a: (Hatching:Long-pec, RNA in situ) PMID:14724229
- nrsn1: (Hatching:Long-pec, RNA in situ); (Pharyngula:High-pec, RNA in situ)
- nsfa: (Hatching:Long-pec, RNA in situ); (Pharyngula:High-pec, RNA in situ)
- ntrk1: (Adult, RNA in situ) PMID:35330834
- ntrk2a: (Larval:Day 6, RNA in situ) PMID:7781913; (Hatching:Long-pec, RNA in situ) PMID:29322524
- ntrk2b: (Hatching:Long-pec, RNA in situ) PMID:29322524; (Hatching:Long-pec, RNA in situ); 2 more
- ntrk3a: (Larval:Day 5, RNA in situ) PMID:26076409; (Larval:Day 6, RNA in situ) PMID:7781913; 1 more
- ntrk3b: (Hatching:Long-pec, RNA in situ) PMID:29322524; (Larval:Day 5, RNA in situ) PMID:26076409; 2 more
- nyx (nyctalopin): (Larval:Day 5, immunohistochemistry) PMID:17004930
- oaz2b: (Hatching:Pec-fin, RNA in situ) PMID:17049757; (Larval:Day 5, RNA in situ) PMID:17049757
- olfm1b: (Larval:Protruding-mouth, RNA in situ) PMID:18667622
- olfm2a: (Hatching:Long-pec, RNA in situ) PMID:18037275; (Hatching:Pec-fin, RNA in situ) PMID:18037275
- onecut1: (Larval:Protruding-mouth, RNA in situ) PMID:39768162
- onecut2: (Larval:Protruding-mouth, RNA in situ) PMID:39768162
- opa3: (Larval:Protruding-mouth, RNA in situ) PMID:20627962
- opn4xa: (Larval:Day 4, RNA in situ) PMID:21966429; (Larval:Protruding-mouth, RNA in situ) PMID:21966429; 1 more
- opn8b: (Adult, RNA in situ) PMID:26450929
- optn: (Larval:Day 4, RNA in situ) PMID:25329564
- otofa: (Hatching:Long-pec, RNA in situ); (Pharyngula:High-pec, RNA in situ)
- pafah1b1a: (Larval:Protruding-mouth, RNA in situ) PMID:19822223
- pafah1b1b: (Larval:Protruding-mouth, RNA in situ) PMID:19822223
- pak1 (p21 protein (Cdc42/Rac)-activated kinase 1): (Pharyngula:Prim-25, RNA in situ) PMID:16603149; (Hatching:Long-pec, RNA in situ) PMID:17949705; 1 more
- pak2b (p21 protein (Cdc42/Rac)-activated kinase 2b): (Pharyngula:High-pec, RNA in situ) PMID:17573532
- palm1a: (Pharyngula:High-pec, RNA in situ); (Hatching:Long-pec, RNA in situ)
- panx1b: (Adult, immunohistochemistry) PMID:24194896
- pappa2: (Hatching:Long-pec, RNA in situ) PMID:25236600
- pard3ba: (Hatching:Long-pec, RNA in situ); (Pharyngula:High-pec, RNA in situ)
- pax6a: (Hatching:Long-pec, RNA in situ) PMID:17640445; (Hatching:Long-pec, RNA in situ) PMID:18327763; 8 more
- pax6b: (Adult, RNA in situ) PMID:25692557; (Hatching:Long-pec, RNA in situ) PMID:20108322; 2 more
- pbx1a: (Pharyngula:Prim-15, RNA in situ); (Pharyngula:High-pec, RNA in situ); 3 more
- pcdh17: (Hatching:Long-pec, RNA in situ) PMID:19449025; (Larval:Day 5, RNA in situ) PMID:19449025
- pcdh19: (Larval:Protruding-mouth, RNA in situ) PMID:19757381
- pcdh1a: (Larval:Day 4, RNA in situ) PMID:22001682
- pcdh1b: (Larval:Day 4, RNA in situ) PMID:22001682
- pcdh7a (protocadherin 7a): (Larval:Day 4, RNA in situ) PMID:22001682
- pcdh7b: (Larval:Day 4, RNA in situ) PMID:22001682
- pcdh9: (Larval:Protruding-mouth, RNA in situ) PMID:19616130; (Larval:Day 4, RNA in situ) PMID:22001682; 1 more
- pcna: (Hatching:Long-pec, RNA in situ) PMID:16378757
- pcp4a: (Hatching:Long-pec, RNA in situ) PMID:16506201; (Larval:Day 5, RNA in situ) PMID:16506201
- pdlim1: (Hatching:Long-pec, RNA in situ) PMID:17045553
- pdlim5a: (Hatching:Long-pec, RNA in situ) PMID:17937393
- pdlim7: (Hatching:Long-pec, RNA in situ) PMID:17937393
- pdzd7a: (Larval:Day 5, immunohistochemistry) PMID:20440071
- phactr3b: (Larval:Day 5, RNA in situ); (Hatching:Long-pec, RNA in situ); 1 more
- pikfyve: (Adult, RNA in situ) PMID:18558518; (Larval:Protruding-mouth, RNA in situ) PMID:18558518; 1 more
- pim1: (Larval:Day 5, RNA in situ) PMID:23300608; (Larval:Protruding-mouth, immunohistochemistry) PMID:23300608; 2 more
- pitx2 (paired-like homeodomain 2): (Adult, RNA in situ) PMID:25692557
- pkd1b: (Larval:Day 4, RNA in situ) PMID:28271061
- pkd1l1: (Larval:Day 4, RNA in situ) PMID:28271061
- pkd1l2a: (Larval:Day 4, RNA in situ) PMID:28271061
- pkd1l2b: (Larval:Day 4, RNA in situ) PMID:28271061
- pkd2l1 (polycystic kidney disease 2-like 1): (Larval:Day 4, RNA in situ) PMID:28271061
- plagl2: (Hatching:Long-pec, RNA in situ) PMID:16378757; (Pharyngula:Prim-25, RNA in situ) PMID:16378757
- plp1b: (Larval:Days 21-29, RNA in situ) PMID:16289898
- plppr1: (Pharyngula:High-pec, RNA in situ) PMID:16603149; (Pharyngula:Prim-25, RNA in situ) PMID:16603149; 1 more
- plppr2a: (Hatching:Long-pec, RNA in situ); (Pharyngula:High-pec, RNA in situ)
- plxna1a: (Larval:Protruding-mouth, RNA in situ) PMID:29107805
- plxna1b: (Larval:Protruding-mouth, RNA in situ) PMID:29107805
- plxna2: (Larval:Protruding-mouth, RNA in situ) PMID:24917502; (Hatching:Pec-fin, RNA in situ) PMID:29107805; 1 more
- pou4f2: (Larval:Protruding-mouth, RNA in situ) PMID:30684501
- ppp3cb: (Larval:Day 5, RNA in situ)
- prickle1a: (Larval:Protruding-mouth, RNA in situ) PMID:23324328
- prickle2b: (Larval:Protruding-mouth, RNA in situ) PMID:24938409
- prkacaa: (Larval:Protruding-mouth, RNA in situ) PMID:30468770
- prkacab: (Hatching:Long-pec, RNA in situ); (Hatching:Long-pec, RNA in situ) PMID:30468770; 2 more
- prkacba: (Larval:Protruding-mouth, RNA in situ) PMID:30468770; (Hatching:Long-pec, RNA in situ) PMID:30468770
- prkacbb: (Hatching:Long-pec, RNA in situ) PMID:30468770; (Larval:Protruding-mouth, RNA in situ) PMID:30468770
- prkcz: (Hatching:Pec-fin, RNA in situ) PMID:17223574
- prl2: (Adult, immunohistochemistry) PMID:19584915; (Adult, RNA in situ) PMID:19584915
- prph: (Larval:Day 4, RNA in situ) PMID:30165106; (Hatching:Long-pec, RNA in situ) PMID:30165106; 1 more
- prr12a: (Larval:Protruding-mouth, RNA in situ) PMID:38674426
- prr12b: (Larval:Protruding-mouth, RNA in situ) PMID:38674426
- prune2: (Larval:Day 4, RNA in situ) PMID:28300657; (Larval:Protruding-mouth, RNA in situ) PMID:28300657; 1 more
- ptbp2b: (Pharyngula:Prim-15, RNA in situ); (Hatching:Long-pec, RNA in situ); 2 more
- ptf1a: (Larval:Protruding-mouth, RNA in situ) PMID:33994352
- ptpn12: (Pharyngula:High-pec, RNA in situ); (Hatching:Long-pec, RNA in situ)
- ptprn2l: (Larval:Protruding-mouth, RNA in situ) PMID:16603149
- ptprsa (protein tyrosine phosphatase receptor type Sa): (Hatching:Pec-fin, RNA in situ) PMID:21812780
- pvalb6: (Hatching:Long-pec, RNA in situ); (Pharyngula:High-pec, RNA in situ)
- pvrl2l: (Larval:Day 5, RNA in situ)
- rab11bb: (Hatching:Long-pec, RNA in situ); (Pharyngula:High-pec, RNA in situ)
- rab11fip4a: (Hatching:Pec-fin, RNA in situ) PMID:16457799; (Hatching:Long-pec, RNA in situ) PMID:16457799; 2 more
- rab3ip: (Pharyngula:High-pec, RNA in situ); (Hatching:Long-pec, RNA in situ)
- rac1a (Rac family small GTPase 1a): (Adult, RNA in situ) PMID:17949705
- rac3a: (Pharyngula:High-pec, RNA in situ); (Hatching:Long-pec, RNA in situ)
- rad21a (RAD21 cohesin complex component a): (Hatching:Long-pec, RNA in situ) PMID:20553708
- ran: (Larval:Protruding-mouth, RNA in situ) PMID:26864484
- raph1b: (Hatching:Long-pec, RNA in situ); (Pharyngula:High-pec, RNA in situ)
- raraa: (Hatching:Long-pec, RNA in situ); (Larval:Protruding-mouth, RNA in situ); 1 more
- rarab: (Hatching:Long-pec, RNA in situ); (Pharyngula:High-pec, RNA in situ); 1 more
- rassf2a (Ras association domain family member 2a): (Pharyngula:Prim-25, RNA in situ); (Pharyngula:Prim-15, RNA in situ)
- rbfox1: (Pharyngula:High-pec, RNA in situ); (Hatching:Long-pec, RNA in situ); 1 more
- rbmx: (Larval:Protruding-mouth, RNA in situ) PMID:15895365; (Hatching:Long-pec, RNA in situ) PMID:15895365
- rbpms2a: (Pharyngula:Prim-15, RNA in situ); (Hatching:Long-pec, RNA in situ); 2 more
- rbpms2b: (Hatching:Long-pec, RNA in situ); (Larval:Day 5, RNA in situ); 1 more
- rdh12: (Hatching:Long-pec, RNA in situ); (Larval:Day 5, RNA in situ); 1 more
- rgs17: (Pharyngula:High-pec, RNA in situ); (Hatching:Long-pec, RNA in situ)
- rgs2: (Pharyngula:High-pec, RNA in situ); (Hatching:Long-pec, RNA in situ)
- rgs7a: (Pharyngula:High-pec, RNA in situ); (Hatching:Long-pec, RNA in situ)
- rgs8: (Larval:Day 5, RNA in situ)
- rims2a (regulating synaptic membrane exocytosis 2a): (Larval:Day 5, RNA in situ); (Pharyngula:High-pec, RNA in situ); 1 more
- robo2: (Larval:Protruding-mouth, RNA in situ) PMID:17640525; (Hatching:Long-pec, RNA in situ) PMID:21756345
- roraa: (Larval:Day 5, RNA in situ); (Pharyngula:High-pec, RNA in situ); 4 more
- rorab: (Larval:Protruding-mouth, RNA in situ) PMID:17374568; (Larval:Protruding-mouth, RNA in situ); 4 more
- rorcb: (Hatching:Long-pec, RNA in situ); (Pharyngula:High-pec, RNA in situ)
- rpe65c: (Adult, immunohistochemistry) PMID:21676174
- rprm3: (Larval:Protruding-mouth, RNA in situ) PMID:28562620
- rprma: (Larval:Protruding-mouth, RNA in situ) PMID:28562620
- rprmb: (Larval:Protruding-mouth, RNA in situ) PMID:28562620
- rrad: (Adult, RNA in situ) PMID:17949705
- rrp1 (ribosomal RNA processing 1): (Pharyngula:High-pec, RNA in situ); (Hatching:Long-pec, RNA in situ)
- rtn1a: (Pharyngula:High-pec, RNA in situ); (Larval:Day 5, RNA in situ); 3 more
- rtn1b (reticulon 1b): (Hatching:Long-pec, RNA in situ); (Pharyngula:High-pec, RNA in situ)
- rtn3: (Pharyngula:High-pec, RNA in situ); (Hatching:Long-pec, RNA in situ); 1 more
- rundc3ab: (Pharyngula:High-pec, RNA in situ); (Hatching:Long-pec, RNA in situ)
- runx1: (Hatching:Long-pec, RNA in situ) PMID:17013873; (Larval:Protruding-mouth, RNA in situ) PMID:17013873; 1 more
- rwdd3: (Larval:Day 5, RNA in situ); (Hatching:Long-pec, RNA in situ); 1 more
- rxfp2l: (Larval:Protruding-mouth, RNA in situ) PMID:26173401
- rxfp3.2b: (Larval:Day 4, RNA in situ) PMID:24147554
- rxraa: (Pharyngula:High-pec, RNA in situ); (Larval:Protruding-mouth, RNA in situ); 1 more
- rxrga: (Juvenile:Days 30-44, RNA in situ) PMID:29422031
- rxrgb: (Juvenile:Days 30-44, RNA in situ) PMID:29422031
- satb1a: (Pharyngula:Prim-25, RNA in situ) PMID:16603149; (Hatching:Long-pec, RNA in situ); 1 more
- satb2: (Larval:Protruding-mouth, RNA in situ) PMID:20814748
- sb:cb774: (Pharyngula:High-pec, RNA in situ); (Pharyngula:High-pec, RNA in situ) PMID:16603149; 3 more
- sb:cb784 (sb:cb784): (Pharyngula:Prim-25, RNA in situ); (Pharyngula:High-pec, RNA in situ); 2 more
- sb:cb8: (Hatching:Pec-fin, RNA in situ) PMID:16603149
- sb:eu638: (Larval:Day 5, RNA in situ); (Pharyngula:High-pec, RNA in situ); 1 more
- sb:eu956: (Pharyngula:High-pec, RNA in situ); (Hatching:Long-pec, RNA in situ)
- sbno1: (Larval:Protruding-mouth, RNA in situ) PMID:20503374
- sbno2a: (Larval:Protruding-mouth, RNA in situ) PMID:20503374
- scg5: (Pharyngula:High-pec, RNA in situ); (Hatching:Long-pec, RNA in situ)
- schip1: (Hatching:Long-pec, RNA in situ); (Pharyngula:High-pec, RNA in situ)
- scn1ba: (Larval:Day 4, immunohistochemistry) PMID:17623064; (Larval:Day 5, immunohistochemistry) PMID:17623064; 3 more
- scn1lab (sodium channel, voltage-gated, type I like, alpha b): (Larval:Protruding-mouth, RNA in situ) PMID:20484654
- scn8aa (sodium channel, voltage gated, type VIII, alpha subunit a): (Larval:Protruding-mouth, RNA in situ) PMID:18729213; (Larval:Protruding-mouth, RNA in situ) PMID:11410161
- scrt1a: (Larval:Protruding-mouth, RNA in situ) PMID:21448584
- sdk1a: (Larval:Protruding-mouth, RNA in situ) PMID:30078982; (Larval:Day 4, RNA in situ) PMID:30078982; 1 more
- sdk1b: (Hatching:Long-pec, RNA in situ) PMID:30078982; (Larval:Day 4, RNA in situ) PMID:30078982; 1 more
- sdk2a: (Larval:Protruding-mouth, RNA in situ) PMID:30078982; (Larval:Day 4, RNA in situ) PMID:30078982; 1 more
- sdk2b: (Larval:Day 4, RNA in situ) PMID:30078982; (Hatching:Long-pec, RNA in situ) PMID:30078982; 1 more
- sel1l: (Hatching:Long-pec, RNA in situ); (Pharyngula:High-pec, RNA in situ)
- sema6a: (Hatching:Long-pec, RNA in situ) PMID:22330030; (Larval:Protruding-mouth, RNA in situ) PMID:22330030; 1 more
- sema6bb: (Larval:Protruding-mouth, RNA in situ) PMID:22330030
- septin3: (Hatching:Long-pec, RNA in situ); (Pharyngula:High-pec, RNA in situ); 1 more
- septin5b: (Larval:Day 4, RNA in situ) PMID:28261064
- serinc1 (serine incorporator 1): (Hatching:Long-pec, RNA in situ); (Pharyngula:High-pec, RNA in situ)
- seta (SET nuclear proto-oncogene a): (Larval:Day 5, RNA in situ) PMID:27754889
- setb: (Larval:Day 5, RNA in situ) PMID:27754889
- sgce: (Hatching:Long-pec, RNA in situ); (Pharyngula:High-pec, RNA in situ)
- sgsm3: (Pharyngula:High-pec, RNA in situ); (Hatching:Long-pec, RNA in situ)
- si:ch211-180f4.1: (Hatching:Long-pec, RNA in situ); (Pharyngula:High-pec, RNA in situ)
- si:ch211-246i5.4: (Adult, RNA in situ) PMID:25485542
- si:dkeyp-77h1.4 (si:dkeyp-77h1.4): (Pharyngula:High-pec, RNA in situ); (Hatching:Long-pec, RNA in situ)
- siah1: (Larval:Day 4, RNA in situ) PMID:33330480; (Larval:Protruding-mouth, RNA in situ) PMID:33330480; 1 more
- siah2l: (Larval:Day 5, RNA in situ) PMID:33330480; (Larval:Day 4, RNA in situ) PMID:33330480; 2 more
- six3a: (Hatching:Long-pec, RNA in situ) PMID:19584915
- six3b: (Pharyngula:High-pec, RNA in situ); (Hatching:Long-pec, RNA in situ); 1 more
- slc17a6b: (Hatching:Long-pec, RNA in situ); (Pharyngula:High-pec, RNA in situ); 1 more
- slc24a4a: (Larval:Day 5, RNA in situ)
- slc2a3a: (Larval:Day 5, RNA in situ) PMID:31507372; (Hatching:Long-pec, RNA in situ) PMID:31507372
- slc4a4a (solute carrier family 4 member 4a): (Adult, immunohistochemistry) PMID:19625604
- slc6a1b: (Larval:Day 5, RNA in situ)
- slc6a8: (Adult, RNA in situ) PMID:20409172
- slc71a1-1 (solute carrier family 71 member 1-1): (Hatching:Long-pec, RNA in situ) PMID:36124551; (Larval:Day 4, RNA in situ) PMID:36124551
- slit1a: (Larval:Protruding-mouth, RNA in situ) PMID:17640525
- slit2: (Larval:Day 4, RNA in situ) PMID:25864959
- slitrk1: (Larval:Protruding-mouth, RNA in situ) PMID:24123428
- slitrk2: (Larval:Protruding-mouth, RNA in situ) PMID:24123428
- slitrk3b: (Larval:Protruding-mouth, RNA in situ) PMID:24123428
- slitrk5a: (Larval:Protruding-mouth, RNA in situ) PMID:24123428
- slitrk6: (Larval:Protruding-mouth, RNA in situ) PMID:24123428
- slmapb: (Larval:Day 5, RNA in situ)
- smad1: (Hatching:Long-pec, RNA in situ); (Pharyngula:High-pec, RNA in situ)
- smarca4a: (Hatching:Pec-fin, RNA in situ) PMID:12748389
- snap25a: (Pharyngula:Prim-15, RNA in situ); (Pharyngula:High-pec, RNA in situ); 3 more
- snap25b: (Hatching:Long-pec, RNA in situ); (Pharyngula:High-pec, RNA in situ)
- sncb: (Hatching:Long-pec, RNA in situ); (Pharyngula:High-pec, RNA in situ)
- sncgb: (Larval:Protruding-mouth, immunohistochemistry) PMID:19235732; (Hatching:Long-pec, RNA in situ); 1 more
- snphb: (Larval:Day 5, RNA in situ) PMID:31481398; (Larval:Protruding-mouth, RNA in situ) PMID:31481398
- socs1a (suppressor of cytokine signaling 1a): (Larval:Day 5, RNA in situ) PMID:23300608; (Larval:Days 7-13, immunohistochemistry) PMID:23300608
- socs3a: (Larval:Days 7-13, immunohistochemistry) PMID:23300608; (Larval:Day 5, RNA in situ) PMID:23300608
- sox11a: (Larval:Protruding-mouth, RNA in situ) PMID:25010521; (Adult, RNA in situ) PMID:17949705; 2 more
- sox11b: (Hatching:Long-pec, RNA in situ) PMID:17949705
- sox2: (Larval:Day 5, RNA in situ) PMID:38363811
- sox4a: (Larval:Protruding-mouth, RNA in situ) PMID:19210963
- sox4b: (Larval:Protruding-mouth, RNA in situ) PMID:25557621; (Hatching:Long-pec, RNA in situ) PMID:25557621
- spg11 (SPG11 vesicle trafficking associated, spatacsin): (Larval:Day 4, RNA in situ) PMID:30165106; (Larval:Protruding-mouth, RNA in situ) PMID:30165106
- spock1: (Hatching:Long-pec, RNA in situ); (Pharyngula:High-pec, RNA in situ)
- spock3: (Pharyngula:High-pec, RNA in situ); (Hatching:Long-pec, RNA in situ)
- src: (Larval:Protruding-mouth, RNA in situ) PMID:16603149
- srsf5a: (Larval:Protruding-mouth, RNA in situ) PMID:28934490
- st6gal1: (Hatching:Long-pec, RNA in situ) PMID:20855889
- st6gal2a: (Hatching:Long-pec, RNA in situ) PMID:20855889
- st8sia1: (Hatching:Long-pec, RNA in situ) PMID:18642128
- st8sia5: (Hatching:Long-pec, RNA in situ) PMID:18642128; (Larval:Day 5, RNA in situ) PMID:18642128; 1 more
- stat3: (Larval:Day 5, RNA in situ) PMID:23300608; (Larval:Days 7-13, immunohistochemistry) PMID:23300608
- stmn1b: (Pharyngula:Prim-15, RNA in situ); (Pharyngula:Prim-25, RNA in situ); 2 more
- stmn2a: (Hatching:Long-pec, RNA in situ); (Pharyngula:High-pec, RNA in situ)
- stmn4l: (Pharyngula:High-pec, RNA in situ); (Hatching:Long-pec, RNA in situ)
- stx1b: (Pharyngula:High-pec, RNA in situ); (Hatching:Long-pec, RNA in situ)
- stxbp1a: (Pharyngula:High-pec, RNA in situ); (Hatching:Long-pec, RNA in situ); 1 more
- sulf2a: (Hatching:Long-pec, RNA in situ); (Pharyngula:High-pec, RNA in situ)
- sv2bb: (Hatching:Long-pec, RNA in situ) PMID:21756345
- syn1: (Larval:Protruding-mouth, RNA in situ) PMID:25239370
- syn2a: (Larval:Protruding-mouth, RNA in situ) PMID:25239370
- syn2b: (Larval:Protruding-mouth, RNA in situ) PMID:25239370
- syn3: (Larval:Protruding-mouth, RNA in situ) PMID:25239370
- syne1a: (Hatching:Long-pec, RNA in situ); (Pharyngula:High-pec, RNA in situ); 2 more
- syt13 (synaptotagmin XIII): (Hatching:Long-pec, RNA in situ); (Pharyngula:High-pec, RNA in situ)
- syt1a: (Adult, RNA in situ) PMID:34468021; (Hatching:Long-pec, RNA in situ); 1 more
- syt2b: (Adult, RNA in situ) PMID:34468021
- syt7a: (Adult, RNA in situ) PMID:34468021
- syt7b: (Adult, RNA in situ) PMID:34468021
- tacc3: (Pharyngula:High-pec, RNA in situ); (Hatching:Long-pec, RNA in situ)
- tbx20 (T-box transcription factor 20): (Hatching:Long-pec, RNA in situ) PMID:16603149; (Hatching:Long-pec, RNA in situ); 5 more
- tbx2b (T-box transcription factor 2b): (Pharyngula:High-pec, RNA in situ); (Larval:Protruding-mouth, RNA in situ) PMID:24681822; 1 more
- tenm3 (teneurin transmembrane protein 3): (Larval:Protruding-mouth, RNA in situ) PMID:24183672; (Larval:Day 5, RNA in situ) PMID:24183672; 2 more
- tert: (Adult, immunohistochemistry) PMID:18157659
- tet2: (Hatching:Long-pec, RNA in situ) PMID:28926578; (Larval:Protruding-mouth, RNA in situ) PMID:28926578
- tet3: (Larval:Protruding-mouth, RNA in situ) PMID:28926578; (Hatching:Long-pec, RNA in situ) PMID:28926578
- tgif1: (Adult, immunohistochemistry) PMID:23918319
- tia1: (Larval:Day 4, RNA in situ) PMID:30165106
- tjp1a: (Larval:Day 4, RNA in situ) PMID:17632043
- tjp1b: (Larval:Day 4, RNA in situ) PMID:17632043
- tjp3: (Larval:Day 4, RNA in situ) PMID:17632043
- tmem200a: (Pharyngula:High-pec, RNA in situ); (Pharyngula:Prim-25, RNA in situ); 3 more
- tmem59l: (Hatching:Long-pec, RNA in situ); (Pharyngula:High-pec, RNA in situ)
- tmtc4: (Hatching:Long-pec, RNA in situ); (Pharyngula:High-pec, RNA in situ)
- toporsa (topoisomerase I binding, arginine/serine-rich a): (Larval:Day 4, immunohistochemistry) PMID:21159800
- tpp1 (tripeptidyl peptidase I): (Hatching:Long-pec, immunohistochemistry) PMID:23587805
- traf4a: (Pharyngula:High-pec, RNA in situ) PMID:15749085
- trim36: (Pharyngula:Prim-25, RNA in situ); (Pharyngula:Prim-15, RNA in situ)
- trpc1: (Larval:Protruding-mouth, RNA in situ) PMID:18378501; (Larval:Protruding-mouth, RNA in situ) PMID:24038627; 1 more
- trpc5a: (Larval:Protruding-mouth, RNA in situ) PMID:24038627; (Larval:Day 5, RNA in situ) PMID:24038627
- trpv4: (Larval:Days 7-13, immunohistochemistry) PMID:22298338
- tshz2: (Hatching:Long-pec, RNA in situ) PMID:20108322
- ttc39c: (Hatching:Long-pec, RNA in situ); (Pharyngula:High-pec, RNA in situ)
- ttyh2: (Pharyngula:Prim-25, RNA in situ); (Pharyngula:High-pec, RNA in situ); 2 more
- tuba1b: (Hatching:Long-pec, RNA in situ) PMID:16784739
- tubb5 (tubulin, beta 5): (Hatching:Long-pec, RNA in situ); (Hatching:Long-pec, RNA in situ) PMID:17949705; 3 more
- ucn3l: (Larval:Protruding-mouth, RNA in situ) PMID:20533356
- ulk2: (Pharyngula:High-pec, RNA in situ); (Hatching:Long-pec, RNA in situ)
- unc119b (unc-119 lipid binding chaperone B): (Larval:Day 4, immunohistochemistry) PMID:15593328
- unc13c: (Hatching:Long-pec, RNA in situ); (Pharyngula:High-pec, RNA in situ)
- unc45b: (Hatching:Long-pec, immunohistochemistry) PMID:24549050
- ush2a: (Adult, immunohistochemistry) PMID:30242501
- vamp2 (vesicle-associated membrane protein 2): (Pharyngula:High-pec, RNA in situ); (Hatching:Long-pec, RNA in situ); 1 more
- vcp: (Larval:Protruding-mouth, RNA in situ) PMID:30165106; (Larval:Day 4, RNA in situ) PMID:30165106
- vim: (Hatching:Long-pec, RNA in situ); (Adult, immunohistochemistry) PMID:9860133; 1 more
- vldlr: (Larval:Protruding-mouth, RNA in situ) PMID:29429939
- vsnl1b: (Larval:Day 5, RNA in situ); (Pharyngula:High-pec, RNA in situ); 1 more
- vsx2: (Pharyngula:Prim-15, RNA in situ) PMID:9368856
- wu:fc67d01: (Larval:Protruding-mouth, RNA in situ) PMID:16603149
- xgb: (Adult, immunohistochemistry) PMID:21949889
- ywhag1: (Pharyngula:High-pec, RNA in situ); (Hatching:Long-pec, RNA in situ); 1 more
- ywhaz: (Pharyngula:High-pec, RNA in situ); (Hatching:Long-pec, RNA in situ)
- zc4h2: (Pharyngula:High-pec, RNA in situ); (Hatching:Long-pec, RNA in situ)
- zfhx3b: (Larval:Protruding-mouth, RNA in situ) PMID:29718741; (Pharyngula:High-pec, RNA in situ); 1 more
- zfhx4 (zinc finger homeobox 4): (Hatching:Long-pec, RNA in situ); (Pharyngula:High-pec, RNA in situ)
- zgc:65894: (Pharyngula:High-pec, RNA in situ); (Hatching:Long-pec, RNA in situ)
- zgc:77058: (Pharyngula:High-pec, RNA in situ); (Hatching:Long-pec, RNA in situ)

Further genes annotated to more specific terms (44):
top2b, adcy8, nup62l, il6st, pdzrn3b, gjd2a, foxp1b, nrf1, hs6st1b, cxcl12a, elavl3, gria4a, slc25a46, mcm5, chrna6, stmn2b, rtn4a, efna5b, hs6st1a, hem, ikzf5, trpm3, mab21l1, sema6d, slc17a7a,
s1pr5a, inpp5kb, cdh11, lzts2a, opn4b, tenm4, sema3ga, s1pr2, hs3st3b1b, shha, pink1, map1lc3b, scn1bb, adarb1a, opn5, asic2, rtn4b, sema6ba, pax2a
